Organism: Schizosaccharomyces pombe
Source: PomBase single-locus phenotype annotations

Genes whose perturbation gives this phenotype (3):
- pho7 (transcription factor Pho1): pho7-R323A-TAP (amino_acid_mutation, Not assayed or wild type, Enzyme assay data) PMID:30212894; pho7-delta272-738 (partial_amino_acid_deletion, Not assayed or wild type, Enzyme assay data) PMID:28811350; pho7-Q287A-TAP (amino_acid_mutation, Not assayed or wild type, Enzyme assay data) PMID:30212894; 16 more
- rpb1 (DNA-directed RNA polymerase II subunit Rpb1): rpb1-S2A-T4A(CTD-18repeats) (amino_acid_deletion_and_mutation, Not assayed or wild type, Enzyme assay data) PMID:26264592; rpb1-S7E(CTD-18repeats) (amino_acid_deletion_and_mutation, Not assayed or wild type, Enzyme assay data) PMID:26264592; rpb1-S2A(CTD-18repeats) (amino_acid_deletion_and_mutation, Not assayed or wild type, Enzyme assay data) PMID:26264592; 4 more
- snf22 (SWI/SNF ATP-dependent chromatin remodeler Snf22): snf22delta (deletion, Enzyme assay data) PMID:38899862

Phenotype: decreased acid phosphatase activity during cellular response to phosphate starvation
A molecular function phenotype in which the observed rate of acid phosphatase activity is decreased during a cellular response to phosphate starvation.
Identifier: FYPO:0006658
Synonyms: reduced acid phosphatase activity during cellular response to phosphate starvation
Parent terms: is a decreased acid phosphatase activity
